Organism: Homo sapiens
Source: Enrichr library Jensen COMPARTMENTS
Set type: proteins located in a subcellular compartment
Resource: http://compartments.jensenlab.org/

Genes (666):
ACHE ACSM2A ADAM10 ADAM17 ADGRE5 ADI1 AFF1 AGO1 AGO2 AGO4 AHSG AICDA AKR1B1 AKT1 ALB ALCAM ANPEP ANXA2 ANXA5 APOE APP AQP1 AQP11 AQP2 AQP6
AREG ARL2BP ARMC10 ARRDC1 ASAH2 ATG12 ATOH7 ATP13A2 BAG6 BARHL2 BCAR4 BCL2L15 BSG C1D C3W5P5 CANX CARHSP1 CASP1 CASP3 CAV1 CCL2 CCL20 CCL5 CCN2 CD151
CD163 CD19 CD200 CD247 CD274 CD276 CD34 CD37 CD38 CD4 CD40 CD40LG CD44 CD55 CD59 CD63 CD69 CD80 CD81 CD82 CD83 CD86 CD8A CD9 CDH1
CDH5 CDR1-AS CEACAM5 CEMIP2 CHMP4C CIITA CLDN7 CMTM3 CNOT10 CNOT4 CRNDE CRYAB CSDE1 CSF2 CST3 CTAG1B CTNNB1 CXCL12 CXCL8 CXCR4 CYTOR DBR1 DCP2 DCPS DCT
DDX17 DDX41 DDX42 DDX60 DENND2D DGKA DHX30 DICER1 DIS3 DIS3L DIS3L2 DLL4 DNASE1L2 DNM3 DPP4 DROSHA EDIL3 EFNA3 EFNA4-EFNA3 EFNB1 EGF EGFR ELAVL1 ENO1 ENTPD1
ENTPD3 EPCAM ERBB2 ERI1 ERVFRD-1 ERVW-1 ETNK1 EXOSC1 EXOSC10 EXOSC2 EXOSC3 EXOSC4 EXOSC5 EXOSC6 EXOSC7 EXOSC8 EXOSC9 EXPH5 F3 FADS3 FASLG FGF2 FLOT1 FLOT2 FOLH1
FOXP3 GAPDH GAS5 GLIPR1L1 GLIPR2 GPC1 GPRC5B GZMB HAVCR2 HBS1L HEATR1 HEPACAM HLA-DMA HLA-G HMGB1 HNRNPD HOTAIR HRAS HSA-LET-7A-5P HSA-LET-7B-5P HSA-LET-7C-5P HSA-LET-7D-5P HSA-LET-7E-5P HSA-LET-7F-5P HSA-LET-7G-3P
HSA-LET-7G-5P HSA-LET-7I-5P HSA-MIR-100-5P HSA-MIR-101-3P HSA-MIR-103A-3P HSA-MIR-105-5P HSA-MIR-106A-5P HSA-MIR-106B-5P HSA-MIR-10A-5P HSA-MIR-10B-5P HSA-MIR-1207-5P HSA-MIR-122-5P HSA-MIR-1225-5P HSA-MIR-1227-5P HSA-MIR-1228-3P HSA-MIR-1229-3P HSA-MIR-124-3P HSA-MIR-125A-5P HSA-MIR-125B-5P HSA-MIR-126-3P HSA-MIR-126-5P HSA-MIR-128-3P HSA-MIR-130A-3P HSA-MIR-132-3P HSA-MIR-133A-3P
HSA-MIR-134-5P HSA-MIR-135B-5P HSA-MIR-138-5P HSA-MIR-139-5P HSA-MIR-140-5P HSA-MIR-141-3P HSA-MIR-141-5P HSA-MIR-142-5P HSA-MIR-143-3P HSA-MIR-143-5P HSA-MIR-145-5P HSA-MIR-146A-3P HSA-MIR-146A-5P HSA-MIR-146B-5P HSA-MIR-148A-3P HSA-MIR-149-5P HSA-MIR-150-3P HSA-MIR-150-5P HSA-MIR-151A-5P HSA-MIR-154-3P HSA-MIR-155-5P HSA-MIR-15A-5P HSA-MIR-15B-5P HSA-MIR-16-5P HSA-MIR-17-3P
HSA-MIR-17-5P HSA-MIR-181A-5P HSA-MIR-181C-5P HSA-MIR-182-5P HSA-MIR-183-5P HSA-MIR-185-5P HSA-MIR-186-5P HSA-MIR-18A-5P HSA-MIR-191-5P HSA-MIR-1911-5P HSA-MIR-1915-3P HSA-MIR-1915-5P HSA-MIR-192-5P HSA-MIR-193A-3P HSA-MIR-194-5P HSA-MIR-195-5P HSA-MIR-196B-5P HSA-MIR-197-3P HSA-MIR-197-5P HSA-MIR-199A-3P HSA-MIR-199A-5P HSA-MIR-199B-3P HSA-MIR-199B-5P HSA-MIR-19A-3P HSA-MIR-19B-3P
HSA-MIR-200A-3P HSA-MIR-200B-3P HSA-MIR-200B-5P HSA-MIR-200C-3P HSA-MIR-204-5P HSA-MIR-205-5P HSA-MIR-208A-3P HSA-MIR-20A-3P HSA-MIR-20A-5P HSA-MIR-21-3P HSA-MIR-21-5P HSA-MIR-210-3P HSA-MIR-214-3P HSA-MIR-215-5P HSA-MIR-218-5P HSA-MIR-219A-5P HSA-MIR-22-3P HSA-MIR-221-3P HSA-MIR-222-3P HSA-MIR-223-3P HSA-MIR-223-5P HSA-MIR-224-5P HSA-MIR-23A-3P HSA-MIR-23B-3P HSA-MIR-23B-5P
HSA-MIR-24-3P HSA-MIR-25-3P HSA-MIR-26A-5P HSA-MIR-27A-3P HSA-MIR-27B-3P HSA-MIR-28-3P HSA-MIR-296-5P HSA-MIR-29A-3P HSA-MIR-29A-5P HSA-MIR-29B-3P HSA-MIR-29C-3P HSA-MIR-29C-5P HSA-MIR-301A-3P HSA-MIR-302B-3P HSA-MIR-302D-3P HSA-MIR-3065-5P HSA-MIR-30A-3P HSA-MIR-30A-5P HSA-MIR-30B-5P HSA-MIR-30D-5P HSA-MIR-30E-5P HSA-MIR-31-5P HSA-MIR-3162-5P HSA-MIR-320B HSA-MIR-320C
HSA-MIR-323A-5P HSA-MIR-324-5P HSA-MIR-335-3P HSA-MIR-339-5P HSA-MIR-33A-5P HSA-MIR-342-3P HSA-MIR-342-5P HSA-MIR-34A-5P HSA-MIR-34C-5P HSA-MIR-361-5P HSA-MIR-3613-3P HSA-MIR-3613-5P HSA-MIR-371A-5P HSA-MIR-371B-5P HSA-MIR-372-3P HSA-MIR-373-3P HSA-MIR-376C-3P HSA-MIR-377-3P HSA-MIR-378A-3P HSA-MIR-379-5P HSA-MIR-382-5P HSA-MIR-409-3P HSA-MIR-423-3P HSA-MIR-424-5P HSA-MIR-431-5P
HSA-MIR-433-3P HSA-MIR-452-5P HSA-MIR-455-5P HSA-MIR-4667-5P HSA-MIR-4668-5P HSA-MIR-4772-3P HSA-MIR-4778-5P HSA-MIR-483-5P HSA-MIR-485-3P HSA-MIR-486-5P HSA-MIR-489-3P HSA-MIR-494-3P HSA-MIR-497-5P HSA-MIR-499A-5P HSA-MIR-5001-3P HSA-MIR-509-5P HSA-MIR-511-3P HSA-MIR-512-5P HSA-MIR-517A-3P HSA-MIR-519D-3P HSA-MIR-520C-3P HSA-MIR-542-3P HSA-MIR-548AT-5P HSA-MIR-574-3P HSA-MIR-598-3P
HSA-MIR-629-5P HSA-MIR-659-5P HSA-MIR-671-3P HSA-MIR-671-5P HSA-MIR-675-5P HSA-MIR-6781-5P HSA-MIR-7-5P HSA-MIR-7641 HSA-MIR-8071 HSA-MIR-874-3P HSA-MIR-875-5P HSA-MIR-885-5P HSA-MIR-891A-5P HSA-MIR-9-5P HSA-MIR-92A-3P HSA-MIR-93-5P HSP90AA1 HSP90B1 HSPA1A HSPA4 HSPA8 HSPB3 HSPB6 ICAM1 IFNG
IGF1R IGSF8 IKZF4 IL10 IL17A IL18 IL1B IL2 IL36G IL4 IL6 INS INTS12 ISG15 ISG20L2 ITGA3 ITGA4 ITGAM ITGAX ITGB1 JAK3 KHSRP KIT KLK3 KLRD1
KLRK1 KRAS KRTAP5-4 L1CAM LAMP1 LAMP2 LAMTOR1 LGALS13 LGALS3 LGALS3BP LGALS9 LGI3 LHFPL7 LIN28B LINC01262 LMLN LOXL2 LRP11 LRRC24 LRRK2 LSINCT5 LSM1 LTN1 LYPD3 MAGEA1
MAGEA3 MAGED4 MAMDC2 MAPK3 MEIS3 METTL13 MFGE8 MICA MICB MIR1202 MIR1246 MIR1275 MIR1290 MIR133B MIR17HG MIR206 MIR2861 MIR3175 MIR3176 MIR320A MIR325 MIR326 MIR375 MIR378F MIR378I
MIR3916 MIR3976 MIR4269 MIR4270 MIR4281 MIR4306 MIR4322 MIR4429 MIR4484 MIR451A MIR4644 MIR466 MIR4739 MIR572 MIR577 MIR595 MIR6068 MIR6126 MIR6133 MIR638 MIR7-3HG MIR718 MIR762 MIR765 MIR921
MIR944 MME MMP1 MMP14 MMP2 MMP9 MOG MPHOSPH6 MTREX MUC13 MUC16 MYD88 MYOC NAB2 NANOG NAV3 NCBP2 NCR2 NCR3 NCR3LG1 NDFIP1 NEDD4 NIP7 NOP56 NOP58
NOTCH1 NPHS2 NRAV NRDC NRGN NRIR NT5E NVL NXF1 OIT3 P2RX7 PABPC1 PABPC4 PABPN1 PAIP2 PALD1 PARN PCA3 PCAT1 PDCD1LG2 PDCD4 PDCD6 PDCD6IP PDXK PDZK1IP1
PIH1D1 PIWIL1 PKHD1 PLA2G4D PLSCR3 PMEL PNPT1 PODXL PODXL2 POLR3K PPP1R8 PRNP PROM1 PRSS8 PSMB6 PTEN PTF1A PTPRC PXDNL QTRT1 RAB11A RAB27A RAB27B RAB5B RALY
RBM15B RBM7 RBMS2 RBMX RFXAP RHBDD1 RHBDF2 RIGI RNF144B RPS5 S100B SDC1 SDCBP SETX SH3GL1 SH3GL2 SIGLEC1 SKIC2 SKIC3 SKIC8 SLBP SLC12A1 SLC12A3 SLC17A5 SLC22A10
SMCO4 SMPD2 SMPD3 SNAPIN SNAR-A14 SNCA SNORD126 SNORD44 SNORD48 SNORD56 SNX25 SNX31 SOD1 SOX2 SRC SRRT SSB SSU72 STAT1 STAT3 STEAP3 STK39 SUPT5H SYTL4 TARDBP
TBC1D10A TCOF1 TENT4A TENT4B TF TFRC TGFB1 THBS1 THY1 TICAM1 TIMD4 TLR2 TLR3 TLR4 TLR7 TLR8 TLR9 TMEM256 TMEM98 TMPRSS2 TNF TNFRSF1A TNFSF10 TNIK TNRC6A
TNRC6B TP53 TP53COR1 TPBG TPT1 TRIM33 TRMT6 TRMT61A TSG101 TSPAN3 TSPAN4 TSPAN8 TSR2 TUT4 TUT7 TXNDC16 ULBP1 UMOD UPF1 VANGL2 VASN VEGFA VMP1 VPS4A VPS4B
WDR74 WNT11 WNT3A WNT4 WNT5A XRN1 XRN2 ZC3H14 ZC3HAV1 ZCCHC7 ZCCHC8 ZFC3H1 ZFP36 ZNF512 ZNF692 ZSWIM2

Gene set: Extracellular exosome complex
